melanosome transport
Gallus gallus, Gene Ontology annotations

The directed movement of melanosomes into, out of or within a cell, or between cells, by means of some agent such as a transporter or pore.

Identifier: GO:0032402
Parent terms: is a melanosome localization; is a establishment of melanosome localization; is a pigment granule transport
Aspect: biological process
Evidence codes: IBA biological aspect of ancestor; IEA electronic annotation

Genes annotated directly (6):
- RAB17 (RAB17, member RAS oncogene family): involved in, IEA
- RAB11A (RAB11A, member RAS oncogene family): involved in, IBA; IEA
- BLOC1S6 (biogenesis of lysosomal organelles complex 1 subunit 6): involved in, IBA; IEA
- GPR143 (G protein-coupled receptor 143): involved in, IEA
- MREG (melanoregulin): involved in, IEA; IBA
- BLOC1S5 (biogenesis of lysosomal organelles complex 1 subunit 5): involved in, IEA
